# EPI-1759-1 (CYTH3)

Organism: Homo sapiens
Source: Harmonizome dataset NURSA Protein Complexes
Set type: protein complex
Association: protein-protein complex associations by identification of protein in complex recovered using IP-MS
Measurement: protein complex by immuno-precipitation followed by mass spectrometry

Genes (50):
- ACTG2 (actin gamma 2, smooth muscle)
- ALDH8A1 (aldehyde dehydrogenase 8 family member A1)
- ATG2B (autophagy related 2B)
- C4B (complement C4B (Chido/Rodgers blood group))
- CDSN (corneodesmosin)
- CKAP2 (cytoskeleton associated protein 2)
- CSTA (cystatin A)
- DARS1 (aspartyl-tRNA synthetase 1)
- DCD (dermcidin)
- DDX39A (DExD-box helicase 39A)
- DSG1 (desmoglein 1)
- DSP (desmoplakin)
- EEF1A1 (eukaryotic translation elongation factor 1 alpha 1)
- EEF1A2 (eukaryotic translation elongation factor 1 alpha 2)
- EEF1G (eukaryotic translation elongation factor 1 gamma)
- EIF4A2 (eukaryotic translation initiation factor 4A2)
- FLNA (filamin A)
- GAPDH (glyceraldehyde-3-phosphate dehydrogenase)
- HSP90AA1 (heat shock protein 90 alpha family class A member 1)
- HSP90AB1 (heat shock protein 90 alpha family class B member 1)
- HSPA1B (heat shock protein family A (Hsp70) member 1B)
- HSPA2 (heat shock protein family A (Hsp70) member 2)
- HSPA5 (heat shock protein family A (Hsp70) member 5)
- HSPA6 (heat shock protein family A (Hsp70) member 6)
- HSPA8 (heat shock protein family A (Hsp70) member 8)
- HSPB1 (heat shock protein family B (small) member 1)
- ITGA11 (integrin subunit alpha 11)
- JUP (junction plakoglobin)
- KHSRP (KH-type splicing regulatory protein)
- LMNA (lamin A/C)
- LYZ (lysozyme)
- MYH9 (myosin heavy chain 9)
- MYL6 (myosin light chain 6)
- NDRG1 (N-myc downstream regulated 1)
- PKP1 (plakophilin 1)
- PPP1R3D (protein phosphatase 1 regulatory subunit 3D)
- PRDX1 (peroxiredoxin 1)
- PRPF40A (pre-mRNA processing factor 40A)
- RBBP7 (RB binding protein 7, chromatin remodeling factor)
- RPL12 (ribosomal protein L12)
- SPSB3 (splA/ryanodine receptor domain and SOCS box containing 3)
- TMPO (thymopoietin)
- TUBA3E (tubulin alpha 3e)
- TUBB (tubulin beta class I)
- TUBB2A (tubulin beta 2A class IIa)
- TUBB4B (tubulin beta 4B class IVb)
- TUBB6 (tubulin beta 6 class V)
- TUBB7P (tubulin beta 7 pseudogene)
- UBQLN1 (ubiquilin 1)
- UBQLN4 (ubiquilin 4)
